Decreased Urine Chloride Ion Level MP:0011460
Mus musculus, Enrichr library MGI Mammalian Phenotype Level 4 2024

Set type: genes associated with a phenotype
Resource: http://www.informatics.jax.org/

Genes (10):
Clcn2, Slc4a11, Adcy6, Upk2, Adamts1, Slc12a3, Spp1, Stk39, Akr1b1, Tgfb1
